Organism: Homo sapiens
Source: Rat Genome Database disease ontology annotations
Evidence codes: EXP inferred from experiment; IAGP association of genotype and phenotype

Genes annotated directly (3):
- TCIRG1 (T cell immune regulator 1, ATPase H+ transporting V0 subunit a3): IAGP from ClinVar PMID:10888887
- VPS13A (vacuolar protein sorting 13 homolog A): EXP from CTD; IAGP from ClinVar PMID:12404112; IAGP from ClinVar PMID:25741868; 2 more
- XK (X-linked Kx blood group antigen, Kell and VPS13A binding protein): EXP from CTD PMID:11761473

Disease: neuroacanthocytosis
A neurodegenerative disease that is characterized by characterized by misshapen, spiny red blood cells (acanthocytosis) and neurological abnormalities, especially movement disorders.
Identifier: DOID:0050765
Synonyms: acanthocytosis with neurologic disorder
Parent terms: is a choreatic disease; is a Nervous System Heredodegenerative Disorders
Child terms with annotated genes: choreaacanthocytosis (2); McLeod syndrome (1)
